keratinocyte differentiation (GO:0030216)
Homo sapiens, miEAA, GO Annotations indirect mature

microRNAs (619):
hsa-let-7a-5p, hsa-let-7b-3p, hsa-let-7b-5p, hsa-let-7c-3p, hsa-let-7c-5p, hsa-let-7e-5p, hsa-let-7g-5p, hsa-miR-101-3p, hsa-miR-101-5p, hsa-miR-103a-2-5p, hsa-miR-106a-3p, hsa-miR-106a-5p, hsa-miR-106b-5p, hsa-miR-10a-3p, hsa-miR-10a-5p, hsa-miR-1180-5p, hsa-miR-1182, hsa-miR-1185-5p, hsa-miR-1197, hsa-miR-1200, hsa-miR-1202, hsa-miR-1207-5p, hsa-miR-122-5p, hsa-miR-1224-5p, hsa-miR-1226-3p,
hsa-miR-1227-5p, hsa-miR-1228-3p, hsa-miR-1236-3p, hsa-miR-1236-5p, hsa-miR-124-3p, hsa-miR-1245a, hsa-miR-1252-3p, hsa-miR-1255a, hsa-miR-1255b-5p, hsa-miR-125a-5p, hsa-miR-125b-5p, hsa-miR-126-3p, hsa-miR-126-5p, hsa-miR-1273h-3p, hsa-miR-1277-5p, hsa-miR-128-1-5p, hsa-miR-128-2-5p, hsa-miR-128-3p, hsa-miR-1286, hsa-miR-129-1-3p, hsa-miR-129-2-3p, hsa-miR-1298-3p, hsa-miR-1305, hsa-miR-130a-3p, hsa-miR-130a-5p,
hsa-miR-130b-3p, hsa-miR-132-3p, hsa-miR-1323, hsa-miR-134-5p, hsa-miR-135a-3p, hsa-miR-135a-5p, hsa-miR-135b-5p, hsa-miR-137-3p, hsa-miR-138-5p, hsa-miR-139-5p, hsa-miR-140-5p, hsa-miR-141-3p, hsa-miR-142-3p, hsa-miR-143-3p, hsa-miR-144-3p, hsa-miR-145-5p, hsa-miR-1468-3p, hsa-miR-148a-3p, hsa-miR-148b-3p, hsa-miR-150-5p, hsa-miR-152-3p, hsa-miR-152-5p, hsa-miR-1537-5p, hsa-miR-154-3p, hsa-miR-154-5p,
hsa-miR-155-3p, hsa-miR-155-5p, hsa-miR-1587, hsa-miR-15a-5p, hsa-miR-15b-5p, hsa-miR-16-1-3p, hsa-miR-16-5p, hsa-miR-17-3p, hsa-miR-17-5p, hsa-miR-181a-5p, hsa-miR-181b-2-3p, hsa-miR-181b-3p, hsa-miR-183-3p, hsa-miR-183-5p, hsa-miR-186-3p, hsa-miR-186-5p, hsa-miR-18a-3p, hsa-miR-18a-5p, hsa-miR-18b-5p, hsa-miR-190a-3p, hsa-miR-1910-5p, hsa-miR-1914-3p, hsa-miR-192-3p, hsa-miR-193b-3p, hsa-miR-194-3p,
hsa-miR-195-5p, hsa-miR-196a-5p, hsa-miR-197-3p, hsa-miR-1972, hsa-miR-199a-5p, hsa-miR-199b-5p, hsa-miR-19a-3p, hsa-miR-19b-3p, hsa-miR-200a-3p, hsa-miR-200a-5p, hsa-miR-200b-3p, hsa-miR-200b-5p, hsa-miR-200c-3p, hsa-miR-203a-3p, hsa-miR-204-5p, hsa-miR-205-5p, hsa-miR-2054, hsa-miR-20a-5p, hsa-miR-20b-5p, hsa-miR-21-5p, hsa-miR-211-3p, hsa-miR-211-5p, hsa-miR-2116-3p, hsa-miR-212-5p, hsa-miR-214-3p,
hsa-miR-216a-3p, hsa-miR-218-5p, hsa-miR-219a-1-3p, hsa-miR-219a-2-3p, hsa-miR-219b-3p, hsa-miR-221-3p, hsa-miR-222-3p, hsa-miR-223-5p, hsa-miR-224-5p, hsa-miR-2277-3p, hsa-miR-2392, hsa-miR-23a-3p, hsa-miR-23b-3p, hsa-miR-23c, hsa-miR-24-3p, hsa-miR-2467-3p, hsa-miR-26a-1-3p, hsa-miR-26a-5p, hsa-miR-26b-5p, hsa-miR-27a-3p, hsa-miR-27b-3p, hsa-miR-2861, hsa-miR-298, hsa-miR-29a-3p, hsa-miR-29b-1-5p,
hsa-miR-29b-3p, hsa-miR-29c-3p, hsa-miR-301a-3p, hsa-miR-301b-3p, hsa-miR-302a-3p, hsa-miR-302b-3p, hsa-miR-302b-5p, hsa-miR-302c-3p, hsa-miR-302c-5p, hsa-miR-302d-3p, hsa-miR-302d-5p, hsa-miR-302e, hsa-miR-302f, hsa-miR-3064-5p, hsa-miR-3065-5p, hsa-miR-30a-5p, hsa-miR-30b-5p, hsa-miR-30c-5p, hsa-miR-30d-5p, hsa-miR-30e-5p, hsa-miR-31-3p, hsa-miR-3118, hsa-miR-3119, hsa-miR-3120-3p, hsa-miR-3123,
hsa-miR-3126-3p, hsa-miR-3133, hsa-miR-3135b, hsa-miR-3136-3p, hsa-miR-3136-5p, hsa-miR-3141, hsa-miR-3143, hsa-miR-3151-3p, hsa-miR-3151-5p, hsa-miR-3154, hsa-miR-3158-3p, hsa-miR-3163, hsa-miR-3165, hsa-miR-3175, hsa-miR-3179, hsa-miR-3184-5p, hsa-miR-3187-3p, hsa-miR-3189-3p, hsa-miR-3192-3p, hsa-miR-3194-3p, hsa-miR-3202, hsa-miR-323a-3p, hsa-miR-324-5p, hsa-miR-328-3p, hsa-miR-329-3p,
hsa-miR-335-3p, hsa-miR-335-5p, hsa-miR-33a-3p, hsa-miR-33a-5p, hsa-miR-342-3p, hsa-miR-346, hsa-miR-34a-5p, hsa-miR-34b-3p, hsa-miR-34c-5p, hsa-miR-3605-5p, hsa-miR-3609, hsa-miR-3613-3p, hsa-miR-3616-5p, hsa-miR-362-3p, hsa-miR-3620-5p, hsa-miR-3622b-5p, hsa-miR-363-3p, hsa-miR-363-5p, hsa-miR-3646, hsa-miR-3652, hsa-miR-3660, hsa-miR-3662, hsa-miR-3663-3p, hsa-miR-3666, hsa-miR-3670,
hsa-miR-3675-3p, hsa-miR-3675-5p, hsa-miR-3678-3p, hsa-miR-3679-3p, hsa-miR-3679-5p, hsa-miR-3680-3p, hsa-miR-3681-3p, hsa-miR-3689d, hsa-miR-372-3p, hsa-miR-373-3p, hsa-miR-374a-5p, hsa-miR-374b-3p, hsa-miR-374b-5p, hsa-miR-375-3p, hsa-miR-378a-3p, hsa-miR-378g, hsa-miR-382-5p, hsa-miR-383-5p, hsa-miR-3915, hsa-miR-3919, hsa-miR-3923, hsa-miR-3924, hsa-miR-3928-3p, hsa-miR-3929, hsa-miR-3940-5p,
hsa-miR-3941, hsa-miR-3975, hsa-miR-3977, hsa-miR-410-3p, hsa-miR-421, hsa-miR-423-5p, hsa-miR-424-5p, hsa-miR-4252, hsa-miR-4253, hsa-miR-4257, hsa-miR-4261, hsa-miR-4264, hsa-miR-4269, hsa-miR-4270, hsa-miR-4275, hsa-miR-4282, hsa-miR-4284, hsa-miR-429, hsa-miR-4290, hsa-miR-4293, hsa-miR-4295, hsa-miR-4304, hsa-miR-4307, hsa-miR-4324, hsa-miR-4326,
hsa-miR-4330, hsa-miR-4420, hsa-miR-4426, hsa-miR-4427, hsa-miR-4430, hsa-miR-4433a-3p, hsa-miR-4433b-3p, hsa-miR-4435, hsa-miR-4436a, hsa-miR-4436b-3p, hsa-miR-4437, hsa-miR-4439, hsa-miR-4441, hsa-miR-4443, hsa-miR-4446-5p, hsa-miR-4447, hsa-miR-4452, hsa-miR-4471, hsa-miR-4472, hsa-miR-4476, hsa-miR-4477a, hsa-miR-4478, hsa-miR-4480, hsa-miR-4482-3p, hsa-miR-4490,
hsa-miR-4492, hsa-miR-4495, hsa-miR-4498, hsa-miR-449a, hsa-miR-449b-5p, hsa-miR-4507, hsa-miR-4509, hsa-miR-4511, hsa-miR-4513, hsa-miR-4514, hsa-miR-451b, hsa-miR-4520-5p, hsa-miR-4524a-5p, hsa-miR-4524b-5p, hsa-miR-4526, hsa-miR-4528, hsa-miR-4539, hsa-miR-454-3p, hsa-miR-455-3p, hsa-miR-4632-5p, hsa-miR-4633-3p, hsa-miR-4635, hsa-miR-4639-5p, hsa-miR-4642, hsa-miR-4647,
hsa-miR-4656, hsa-miR-4659a-3p, hsa-miR-4659b-3p, hsa-miR-4662b, hsa-miR-4666a-5p, hsa-miR-4666b, hsa-miR-4674, hsa-miR-4675, hsa-miR-4680-3p, hsa-miR-4682, hsa-miR-4684-3p, hsa-miR-4684-5p, hsa-miR-4687-3p, hsa-miR-4687-5p, hsa-miR-4689, hsa-miR-4690-3p, hsa-miR-4691-5p, hsa-miR-4692, hsa-miR-4693-3p, hsa-miR-4698, hsa-miR-4700-3p, hsa-miR-4701-5p, hsa-miR-4708-3p, hsa-miR-4709-3p, hsa-miR-4712-3p,
hsa-miR-4713-5p, hsa-miR-4715-5p, hsa-miR-4717-3p, hsa-miR-4735-3p, hsa-miR-4735-5p, hsa-miR-4741, hsa-miR-4742-5p, hsa-miR-4743-5p, hsa-miR-4744, hsa-miR-4755-3p, hsa-miR-4755-5p, hsa-miR-4762-3p, hsa-miR-4763-3p, hsa-miR-4764-3p, hsa-miR-4765, hsa-miR-4766-5p, hsa-miR-4768-3p, hsa-miR-4772-5p, hsa-miR-4774-5p, hsa-miR-4786-5p, hsa-miR-4793-3p, hsa-miR-4796-3p, hsa-miR-4797-3p, hsa-miR-4797-5p, hsa-miR-4799-5p,
hsa-miR-4800-5p, hsa-miR-486-3p, hsa-miR-487b-3p, hsa-miR-491-5p, hsa-miR-493-3p, hsa-miR-494-3p, hsa-miR-495-3p, hsa-miR-497-3p, hsa-miR-497-5p, hsa-miR-499a-3p, hsa-miR-499b-3p, hsa-miR-5000-3p, hsa-miR-5001-5p, hsa-miR-5002-3p, hsa-miR-5002-5p, hsa-miR-5003-3p, hsa-miR-5006-3p, hsa-miR-5011-3p, hsa-miR-5011-5p, hsa-miR-504-3p, hsa-miR-508-5p, hsa-miR-510-5p, hsa-miR-511-3p, hsa-miR-512-3p, hsa-miR-513a-5p,
hsa-miR-514a-3p, hsa-miR-514b-3p, hsa-miR-515-5p, hsa-miR-516a-3p, hsa-miR-5186, hsa-miR-5187-3p, hsa-miR-5187-5p, hsa-miR-5193, hsa-miR-5194, hsa-miR-5196-3p, hsa-miR-519a-3p, hsa-miR-519b-3p, hsa-miR-519c-3p, hsa-miR-519d-3p, hsa-miR-519d-5p, hsa-miR-519e-5p, hsa-miR-520a-3p, hsa-miR-520b-3p, hsa-miR-520c-3p, hsa-miR-520d-3p, hsa-miR-520e-3p, hsa-miR-520f-5p, hsa-miR-520g-3p, hsa-miR-520h, hsa-miR-524-5p,
hsa-miR-526b-3p, hsa-miR-526b-5p, hsa-miR-532-3p, hsa-miR-539-5p, hsa-miR-543, hsa-miR-544a, hsa-miR-544b, hsa-miR-545-5p, hsa-miR-548aa, hsa-miR-548ac, hsa-miR-548ae-3p, hsa-miR-548ah-3p, hsa-miR-548ah-5p, hsa-miR-548aj-3p, hsa-miR-548aj-5p, hsa-miR-548am-3p, hsa-miR-548ap-3p, hsa-miR-548aq-3p, hsa-miR-548au-3p, hsa-miR-548aw, hsa-miR-548az-5p, hsa-miR-548b-3p, hsa-miR-548bb-3p, hsa-miR-548c-3p, hsa-miR-548d-3p,
hsa-miR-548f-5p, hsa-miR-548g-5p, hsa-miR-548h-3p, hsa-miR-548j-3p, hsa-miR-548n, hsa-miR-548o-3p, hsa-miR-548s, hsa-miR-548t-3p, hsa-miR-548t-5p, hsa-miR-548x-3p, hsa-miR-548x-5p, hsa-miR-548z, hsa-miR-5580-5p, hsa-miR-5584-5p, hsa-miR-5586-3p, hsa-miR-5591-3p, hsa-miR-561-3p, hsa-miR-562, hsa-miR-5681b, hsa-miR-5683, hsa-miR-5685, hsa-miR-5688, hsa-miR-5691, hsa-miR-5694, hsa-miR-5695,
hsa-miR-571, hsa-miR-573, hsa-miR-576-3p, hsa-miR-576-5p, hsa-miR-577, hsa-miR-578, hsa-miR-580-3p, hsa-miR-582-5p, hsa-miR-586, hsa-miR-588, hsa-miR-603, hsa-miR-605-3p, hsa-miR-607, hsa-miR-6076, hsa-miR-6081, hsa-miR-6083, hsa-miR-6124, hsa-miR-6125, hsa-miR-615-3p, hsa-miR-618, hsa-miR-623, hsa-miR-624-3p, hsa-miR-624-5p, hsa-miR-629-3p, hsa-miR-629-5p,
hsa-miR-633, hsa-miR-642a-3p, hsa-miR-642b-3p, hsa-miR-6499-3p, hsa-miR-6500-5p, hsa-miR-6501-3p, hsa-miR-6504-3p, hsa-miR-6504-5p, hsa-miR-651-3p, hsa-miR-6512-3p, hsa-miR-6515-3p, hsa-miR-6515-5p, hsa-miR-6516-3p, hsa-miR-6516-5p, hsa-miR-656-3p, hsa-miR-660-3p, hsa-miR-660-5p, hsa-miR-661, hsa-miR-665, hsa-miR-671-3p, hsa-miR-6715b-3p, hsa-miR-6715b-5p, hsa-miR-6720-5p, hsa-miR-6721-5p, hsa-miR-6732-5p,
hsa-miR-6734-5p, hsa-miR-6735-5p, hsa-miR-6738-5p, hsa-miR-6742-5p, hsa-miR-6745, hsa-miR-6749-3p, hsa-miR-6750-5p, hsa-miR-6754-5p, hsa-miR-6757-5p, hsa-miR-6761-5p, hsa-miR-6762-5p, hsa-miR-6768-5p, hsa-miR-6771-3p, hsa-miR-6773-3p, hsa-miR-6779-3p, hsa-miR-6781-5p, hsa-miR-6792-3p, hsa-miR-6796-5p, hsa-miR-6797-3p, hsa-miR-6800-3p, hsa-miR-6805-3p, hsa-miR-6809-5p, hsa-miR-6822-5p, hsa-miR-6826-5p, hsa-miR-6829-5p,
hsa-miR-6832-3p, hsa-miR-6838-5p, hsa-miR-6839-3p, hsa-miR-6844, hsa-miR-6845-5p, hsa-miR-6847-5p, hsa-miR-6849-3p, hsa-miR-6851-5p, hsa-miR-6853-5p, hsa-miR-6854-5p, hsa-miR-6855-3p, hsa-miR-6857-3p, hsa-miR-6858-5p, hsa-miR-6862-5p, hsa-miR-6867-3p, hsa-miR-6868-5p, hsa-miR-6874-5p, hsa-miR-6875-3p, hsa-miR-6876-5p, hsa-miR-6877-5p, hsa-miR-6878-5p, hsa-miR-6879-5p, hsa-miR-6880-5p, hsa-miR-6885-3p, hsa-miR-6888-5p,
hsa-miR-7-5p, hsa-miR-711, hsa-miR-7114-3p, hsa-miR-7155-3p, hsa-miR-7159-3p, hsa-miR-744-3p, hsa-miR-744-5p, hsa-miR-759, hsa-miR-762, hsa-miR-766-3p, hsa-miR-769-3p, hsa-miR-769-5p, hsa-miR-7703, hsa-miR-7843-5p, hsa-miR-7974, hsa-miR-7977, hsa-miR-8057, hsa-miR-8059, hsa-miR-8060, hsa-miR-8062, hsa-miR-8063, hsa-miR-8065, hsa-miR-8066, hsa-miR-8068, hsa-miR-8071,
hsa-miR-8079, hsa-miR-8083, hsa-miR-8086, hsa-miR-8485, hsa-miR-873-5p, hsa-miR-885-3p, hsa-miR-885-5p, hsa-miR-888-3p, hsa-miR-888-5p, hsa-miR-889-5p, hsa-miR-9-5p, hsa-miR-92a-3p, hsa-miR-93-5p, hsa-miR-935, hsa-miR-939-3p, hsa-miR-940, hsa-miR-9500, hsa-miR-96-5p, hsa-miR-98-5p
